TMEFF1 (Homo sapiens): relations recorded in curated interaction databases

TMEFF1 interacts with APC (IntAct/BioGRID) [PMID 24412244]; ATF2 (BIND) [PMID 15546613]; ATP1A3 (BioGRID) [PMID 26186194]; ATP2C1 (IntAct/BioGRID) [PMID 26186194, 28514442, 33961781]; BCS1L (IntAct/BioGRID) [PMID 26186194, 28514442, 33961781]; BUB1 (IntAct/BioGRID) [PMID 24412244]; CAMKV (IntAct/BioGRID) [PMID 32707033]; CCR1 (IntAct/BioGRID) [PMID 28298427]; CDKN2A (IntAct/BioGRID) [PMID 24412244]; CLDND1 (IntAct/BioGRID) [PMID 26186194, 28514442, 33961781]; DDX39A (BioGRID) [PMID 32393512]; DHRS2 (IntAct/BioGRID) [PMID 26186194, 28514442, 33961781]; DLC1 (IntAct/BioGRID) [PMID 24412244]; DYRK1A (IntAct) [PMID 35914814]; E2F1 (BIND) [PMID 11799067]; E2F4 (BIND) [PMID 11799067, 15525513, 15782160]; EXOC1 (BioGRID) [PMID 26186194]; FGF2 (IntAct/BioGRID) [PMID 26186194, 28514442, 33961781]; FLCN (IntAct/BioGRID) [PMID 24412244]; GOLGA7 (BioGRID) [PMID 26186194]; GPR183 (IntAct/BioGRID) [PMID 26186194, 28514442, 33961781]; HADHA (BioGRID) [PMID 33961781]; HADHB (BioGRID) [PMID 26186194]; INTS7 (IntAct/BioGRID) [PMID 26186194, 28514442, 33961781]; JUN (BIND) [PMID 15546613].
TMEFF1 interacts with KCNJ8 (BioGRID) [PMID 26186194]; MAP7D3 (BioGRID) [PMID 33961781]; MAPT (IntAct) [PMID 35063084]; MECP2 (BIND) [PMID 14633992]; METTL9 (BioGRID) [PMID 26186194]; MLH3 (IntAct/BioGRID) [PMID 24412244]; NCOR1 (BIND) [PMID 15729358]; NCOR2 (BIND) [PMID 15729358]; PDPK1 (IntAct/BioGRID) [PMID 32707033]; PIAS2 (BIND) [PMID 15580267]; POLR2A (BIND) [PMID 15899964]; PRDM10 (IntAct/BioGRID) [PMID 26186194, 28514442, 33961781]; PTEN (IntAct/BioGRID) [PMID 24412244]; PTPRJ (IntAct/BioGRID) [PMID 24412244]; PYHIN1 (BioGRID) [PMID 28077445]; RBL2 (BIND) [PMID 15525513]; SLC39A10 (BioGRID) [PMID 26186194]; SLC39A11 (BioGRID) [PMID 26186194, 33961781]; STEAP3 (IntAct/BioGRID) [PMID 26186194, 28514442, 33961781]; TAF1 (BIND) [PMID 15899964]; TGS1 (BioGRID) [PMID 33961781]; THNSL1 (IntAct/BioGRID) [PMID 26186194, 28514442, 33961781]; ZDHHC5 (IntAct/BioGRID) [PMID 26186194, 28514442, 33961781].